# oculopharyngeal muscular dystrophy

Organism: Caenorhabditis elegans
Source: Alliance of Genome Resources disease annotations
Evidence codes: IEA electronic annotation

An autosomal dominant hereditary disease that presents in late in life and is characterized by DYSPHAGIA and progressive ptosis of the eyelids. Mutations in the gene for POLY(A)-BINDING PROTEIN II have been associated with oculopharyngeal muscular dystrophy.

Associated genes (1):
- pabp-2 (RRM domain-containing protein): implicated via orthology, IEA based on PABPN1 (Hsa), Pabp2 (Dme)

Identifier: DOID:11719
Synonyms: oculopharyngeal dystrophy; oculopharyngeal muscular dystrophies; OPMD; progressive muscular dystrophy, oculopharyngeal type
Parent terms: is a myopathy of extraocular muscle; is a muscular dystrophy
